Organism: Homo sapiens
Source: Probes & Drugs

Targets (4):
- HTR1A (5-hydroxytryptamine receptor 1A): biochemical pActivity 5.82
- HTR3A (5-hydroxytryptamine receptor 3A): biochemical pActivity 6.36
- SIGMAR1 (sigma receptor chaperone 1): biochemical pActivity 5.7
- SLC18A3 (solute carrier family 18 member A3): biochemical pActivity 4.05

Compound: PD093543
